# BHLHE23 (basic helix-loop-helix family member e23)

Organism: Homo sapiens
Source: ChEA3 tissue library, cervix
Content: genes co-expressed with the factor in samples of this tissue

Co-expressed genes (300):
WBP2P1, HMGN1P5, RP11-1396O13.22, RP11-241N4.2, RP11-68D16.2, U66059.29, RP11-90P16.1, RP11-812E19.14, RP11-580P21.1, RP11-449I17.9, AC139085.2, SAR1AP4, RP11-290I21.2, AL139333.1, OR1I1, RP11-109P14.2, NTMT2, BNIP3P9, TYRL, RP11-63E5.1, RP11-358D17.1, IGKV1OR2-1, MUPP, NDUFA5P4, MAGEE2,
FAM90A20, MRPL42P6, RPL7L1P13, RP1-161N10.1, FGF20, TRBVB, UGT2B28, RPS15AP27, OR4G2P, AC117490.2, RP11-368P15.1, CFAP144P2, RP11-296I10.5, RPSAP33, FTLP13, AC010492.4, NF1P5, RP13-644M16.1, SSU72L3, RP11-345P4.11, COL11A2P1, CRIP1P1, RP11-359P18.1, ARL2BPP7, CYCSP32,
VN1R66P, RPL12P48, RP11-61D1.3, RP11-111G20.3, RP11-372E1.7, CTB-14A14.2, ZNF331, AC005178.1, TATDN2P3, RPL12P45, RP11-1112G13.3, RP11-662I13.1, RP11-336A10.7, AC009477.7, GOLGA6L6, RP11-81M19.3, OR8Q1P, RBM11P1, RP11-866E20.1, AC079987.2, NCOR1P3, FAM166AP7, RP11-55C6.1, TP53TG3B, GJE1,
MAPKAPK5P1, SDR42E1P2, OR11H12, RP11-432M8.12, AF146191.6, PRAMEF7, MTND5P23, RP11-449J3.3, GEM, AP000889.2, CTD-2335L22.6, LA16C-2F2.5, LA16C-60G3.5, NF1P3, OR7D1P, RP11-1277H1.3, RP11-340I6.4, RP11-468N14.10, RP11-61K20.1, RP11-94P11.3, SSU72L1, LONRF2P1, AC004866.3, RP11-726G23.2, ID2,
MRPS5P4, TOMM22P3, RPL9P33, RP1-37N7.7, AP006294.2, LYZL6, RP11-704M14.2, CTB-127M13.1, AF228730.5, AC073325.2, MED15P4, AL121657.4, RP3-481A17.1, CTB-56J15.1, MTATP6P20, USP24P1, GTF2IP3, RP1-63P18.2, OR2H5P, AC009286.1, RP11-589M2.1, IRF4, KRTAP19-8, RP11-312P21.2, CTD-3107M8.2,
RP11-440D17.5, RP11-746M1.2, OR52X1P, RP11-31K23.1, SERTM1, RARRES2P6, MMD2, PCDHGB6, CTB-23I7.1, ABCB10P3, TAC1, RP11-432L12.1, ANKRD33, BARHL2, GPR6, RP11-762N20.1, EVX2, LARP7P2, OSTM1, LRRC2, RP1-69B13.2, SLC6A5, RP11-549B18.3, RP11-655M14.4, MTCO3P20,
MTND5P35, CTB-60E11.12, RP4-620E11.5, IQCF5, ABHD17AP7, DADB-110M10.7, DAMA-236L13.19, DEFB126, LL22NC03-123E1.5, RP11-222O23.1, RP11-234P3.4, RP11-401F2.2, RP11-434J24.3, RP11-58O3.1, RP6-43L17.2, XXBAC-BPG32J3.19, OR4L1, RP11-321E2.10, RP11-554D14.1, RP1-127L4.10, COL11A1, IZUMO3, NDUFS5P2, IGHV2OR16-5, NDUFB4P4,
OR9I2P, LL22NC03-30E12.10, CH507-216K13.1, PCYT1B, RP11-554D14.5, OR2E1P, KIF18BP1, STRADBP1, UTF1, RP11-486M3.3, CECR2, RP11-728D14.6, RP11-813B8.2, CER1, OR8A3P, MSX2, RP11-551G24.3, RP11-461O14.3, NOX4, FIGLA, AARS1P1, ABC12-47043100G14.2, ABC9-43961700F1.1, ABCB10P1, ABHD17AP8,
AC002127.2, AC004386.3, AC004866.1, AC005042.1, AC005176.3, AC005357.1, AC005626.3, AC006070.12, AC006133.3, AC006133.7, AC006328.1, AC006335.10, AC006335.6, AC006366.3, AC006390.4, AC006445.1, AC006499.9, AC006987.5, AC006989.2, AC007115.3, AC007274.2, AC007274.5, AC007322.1, AC007322.3, AC007322.5,
AC007322.7, AC007742.3, AC007967.3, AC007967.4, AC008173.1, AC008622.1, AC008641.1, AC008746.10, AC008984.5, AC009121.1, AC009161.1, AC009237.13, LINC03052, AC009237.4, AC009237.5, AC009237.6, AC009491.1, AC009491.2, AC009494.3, AC009892.2, AC009892.5, AC009892.9, AC009947.2, AC009965.1, AC010086.5,
AC010141.1, AC010141.4, AC010141.6, AC010141.8, AC010153.3, AC010518.2, AC010518.3, AC010655.1, AC010731.6, AC011233.2, AC011380.1, AC011998.2, AC012005.2, AC012075.1, AC012363.1, AC013269.5, AC013442.1, AC016694.2, AC016734.1, AC016907.2, AC016991.1, AC017019.1, AC018880.2, AC018892.8, AC018902.1,
AC019185.3, AC022210.1, AC023128.2, AC023274.4, AC023274.6, AC024361.1, AC026449.1, AC037482.2, AC053503.2, AC055866.1, AC062016.1, AC063956.1, AC063956.2, AC068135.1, AC068287.1, AC069499.1, AC073130.2, AC078899.4, AC079767.3, AC083939.1, AC084121.14, AC087499.8, AC087651.1, AC087651.2, AC091069.1
